# iris

Organism: Danio rerio
Source: Alliance of Genome Resources curated wild-type expression
Aspect: zebrafish anatomy

Multi-tissue structure that consists of pigmented stroma and is connected to a sphincter muscle and a dilator muscle which open and close the pupil located in the center of the iris.

Genes expressed here (12):
- valopa (vertebrate ancient long opsin a): (Larval:Day 4, RNA in situ) PMID:18036148; (Hatching:Long-pec, RNA in situ) PMID:18036148; 1 more
- srsf5a (serine and arginine rich splicing factor 5a): (Hatching:Long-pec, RNA in situ) PMID:28934490
- col2a1a (collagen, type II, alpha 1a): (Larval:Protruding-mouth, RNA in situ) PMID:19210963
- nectin1a (nectin cell adhesion molecule 1a): (Larval:Protruding-mouth, RNA in situ) PMID:19097185
- dpt (dermatopontin): (Adult, RNA in situ) PMID:23266816
- bhlhe40 (basic helix-loop-helix family, member e40): (Hatching:Pec-fin, RNA in situ) PMID:16678499; (Pharyngula:High-pec, RNA in situ) PMID:16678499; 5 more
- mab21l1 (mab-21-like 1): (Juvenile:Days 45-89, RNA in situ) PMID:33570754
- birc5b (baculoviral IAP repeat containing 5b): (Hatching:Long-pec, RNA in situ) PMID:19323830
- ptp4a1 (protein tyrosine phosphatase 4A1): (Larval:Protruding-mouth, RNA in situ) PMID:23641863
- lepr (leptin receptor): (Larval:Day 4, RNA in situ) PMID:19941865; (Larval:Protruding-mouth, RNA in situ) PMID:19941865
- cpamd8 (C3 and PZP like alpha-2-macroglobulin domain containing 8): (Larval:Day 4, immunohistochemistry) PMID:32274568
- optn (optineurin): (Larval:Day 5, RNA in situ) PMID:26740941

Further genes annotated to more specific terms (46):
- alx4a (ALX homeobox 4a)
- qdpra (quinoid dihydropteridine reductase a)
- gja5b (gap junction protein, alpha 5b)
- pmela (premelanosome protein a)
- gbx2 (gastrulation brain homeobox 2)
- tyrp1b (tyrosinase-related protein 1b)
- erbb2 (erb-b2 receptor tyrosine kinase 2)
- kita (KIT proto-oncogene, receptor tyrosine kinase a)
- psen2 (presenilin 2)
- mlpha (melanophilin a)
- galcb (galactosylceramidase b)
- erbb3b (erb-b2 receptor tyrosine kinase 3b)
- tspan3a (tetraspanin 3a)
- kcnj13 (potassium inwardly rectifying channel subfamily J member 13)
- mitfa (melanocyte inducing transcription factor a)
- s100t (S100 calcium binding protein T)
- csf1a (colony stimulating factor 1a (macrophage))
- igsf11 (immunoglobulin superfamily member 11)
- tfec (transcription factor EC)
- tspan36 (tetraspanin 36)
- gjb8 (gap junction protein beta 8)
- adamts9 (ADAM metallopeptidase with thrombospondin type 1 motif, 9)
- pnp4a (purine nucleoside phosphorylase 4a)
- sox10 (SRY-box transcription factor 10)
- csf1b (colony stimulating factor 1b (macrophage))
- gja4 (gap junction protein alpha 4)
- defbl1 (defensin, beta-like 1)
- crip2 (cysteine rich protein 2)
- nf2b (NF2, moesin-ezrin-radixin like (MERLIN) tumor suppressor b)
- tyr (tyrosinase)
- pcdh10a (protocadherin 10a)
- notch2 (notch receptor 2)
- tfap2e (transcription factor AP-2 epsilon)
- icn (ictacalcin)
- slc24a5 (solute carrier family 24 member 5)
- spra (sepiapterin reductase a)
- ltk (leukocyte receptor tyrosine kinase)
- zgc:91968 (zgc:91968)
- alx4b (ALX homeobox 4b)
- vps39 (VPS39 subunit of HOPS complex)
- dct (dopachrome tautomerase)
- notch1a (notch receptor 1a)
- atp6v0ca (ATPase H+ transporting V0 subunit ca)
- mitfb (melanocyte inducing transcription factor b)
- ednrba (endothelin receptor type Ba)
- tyrp1a (tyrosinase-related protein 1a)

Identifier: ZFA:0001238
Synonyms: irises
Parent terms: is a anatomical entity; is a multi-tissue structure; part of anterior segment eye
Child terms with annotated genes: iris stroma (1); argentum (14); iris melanophore layer (34)
